Organism: Danio rerio
Source: Alliance of Genome Resources disease annotations
Evidence codes: IEA electronic annotation

Associated genes (1):
- bmp4 (bone morphogenetic protein 4): marker via orthology, IEA based on BMP4 (Hsa)

Disease: myositis ossificans
A myositis that is accompanied by ossification of muscle tissue or bony deposits in the muscles.
Identifier: DOID:668
Synonyms: myisitis ossificans; ossification - muscle
Parent terms: is a myositis
